microRNA set: GO0030335 positive regulation of cell migration
Species: Mus musculus
Database: miEAA, miRWalk GO mature

microRNAs (59):
mmu-let-7b-5p, mmu-miR-124-3p, mmu-miR-125b-5p, mmu-miR-133a-3p, mmu-miR-136-5p, mmu-miR-140-5p, mmu-miR-145a-5p, mmu-miR-146a-5p, mmu-miR-149-5p, mmu-miR-150-5p, mmu-miR-155-5p, mmu-miR-15a-5p, mmu-miR-16-5p, mmu-miR-17-5p, mmu-miR-181a-5p, mmu-miR-199a-5p, mmu-miR-19b-3p, mmu-miR-1a-3p, mmu-miR-200a-3p, mmu-miR-200b-3p, mmu-miR-200c-3p, mmu-miR-20b-5p, mmu-miR-218-5p, mmu-miR-219a-5p, mmu-miR-221-3p,
mmu-miR-222-3p, mmu-miR-223-3p, mmu-miR-23b-3p, mmu-miR-24-3p, mmu-miR-26a-5p, mmu-miR-26b-5p, mmu-miR-27b-3p, mmu-miR-297a-5p, mmu-mir-29a, mmu-miR-29a-3p, mmu-miR-29b-3p, mmu-miR-301b-3p, mmu-miR-30a-5p, mmu-miR-30b-5p, mmu-miR-30c-5p, mmu-miR-30d-5p, mmu-miR-30e-5p, mmu-miR-31-5p, mmu-miR-324-3p, mmu-miR-326-3p, mmu-miR-340-5p, mmu-miR-34a-5p, mmu-miR-34b-5p, mmu-miR-362-5p, mmu-miR-375-3p,
mmu-miR-425-5p, mmu-miR-429-3p, mmu-miR-494-3p, mmu-miR-495-3p, mmu-miR-541-5p, mmu-miR-758-3p, mmu-miR-7b-5p, mmu-miR-9-5p, mmu-miR-93-5p
